Neurogenic Inflammation
Homo sapiens, DisGeNET, curated associations

UMLS: C0600467
Class: Injury or Poisoning

Associated genes (12):
- TAC1 (tachykinin precursor 1): score 0.50; CTD; 5 papers
- TACR1 (tachykinin receptor 1): score 0.50; CTD; 2 papers
- TNF (tumor necrosis factor): score 0.50; CTD; 1 papers
- APP (amyloid beta precursor protein): score 0.30; CTD; 2 papers
- CALCA (calcitonin related polypeptide alpha): score 0.30; CTD; 1 papers
- CIRBP (cold inducible RNA binding protein): score 0.30; CTD; 1 papers
- MCAM (melanoma cell adhesion molecule): score 0.30; CTD; 1 papers
- NGF (nerve growth factor): score 0.30; CTD; 1 papers
- PNOC (prepronociceptin): score 0.30; CTD; 1 papers
- POMC (proopiomelanocortin): score 0.30; CTD; 1 papers
- PTGS2 (prostaglandin-endoperoxide synthase 2): score 0.30; CTD; 1 papers
- AMN (amnion associated transmembrane protein): score 0.30; CTD; 2 papers
